Heptabarbital
Homo sapiens, Harmonizome dataset HMDB Metabolites of Enzymes

A barbiturate that has formula C13H18N2O3. (Chemical Entities of Biological Interest Ontology, CHEBI_81297)

Link: http://www.hmdb.ca/metabolites/HMDB15443
Set type: metabolite
Association: protein-metabolite associations by manual literature curation
Measurement: association by literature curation

Genes (8):
- GABRA1 (gamma-aminobutyric acid type A receptor subunit alpha1)
- GABRA2 (gamma-aminobutyric acid type A receptor subunit alpha2)
- GABRA3 (gamma-aminobutyric acid type A receptor subunit alpha3)
- GABRA4 (gamma-aminobutyric acid type A receptor subunit alpha4)
- GABRA5 (gamma-aminobutyric acid type A receptor subunit alpha5)
- GABRA6 (gamma-aminobutyric acid type A receptor subunit alpha6)
- GRIA2 (glutamate ionotropic receptor AMPA type subunit 2)
- GRIK2 (glutamate ionotropic receptor kainate type subunit 2)
